Organism: Rattus norvegicus
Source: miEAA, GO Annotations indirect mature

microRNAs (39):
- rno-miR-195-5p
- rno-miR-34c-5p
- rno-miR-30a-5p
- rno-miR-31a-5p
- rno-miR-127-3p
- rno-miR-378a-3p
- rno-miR-206-3p
- rno-miR-17-5p
- rno-miR-214-3p
- rno-miR-145-5p
- rno-miR-290
- rno-miR-378a-5p
- rno-miR-199a-5p
- rno-miR-29b-3p
- rno-miR-133a-3p
- rno-miR-1-3p
- rno-miR-134-5p
- rno-miR-144-3p
- rno-miR-34a-3p
- rno-miR-133b-3p
- rno-miR-107-3p
- rno-miR-292-5p
- rno-miR-26b-5p
- rno-miR-16-5p
- rno-miR-122-5p
- rno-miR-344b-1-3p
- rno-miR-29c-3p
- rno-miR-181c-5p
- rno-miR-132-3p
- rno-miR-34a-5p
- rno-miR-93-5p
- rno-miR-140-3p
- rno-miR-30c-5p
- rno-miR-15b-5p
- rno-miR-18a-5p
- rno-miR-27a-3p
- rno-miR-29a-3p
- rno-miR-322-5p
- rno-miR-30e-5p

microRNA set: Golgi apparatus (GO:0005794)
